enamel epithelium
Homo sapiens, Harmonizome dataset TISSUES Text-mining Tissue Protein Expression Evidence Scores

In the developing tooth, the inner or internal layer of cells (ameloblasts) of the enamel organ that deposit the organic matrix of enamel, plus the outer or external layer of cuboidal cells. The reduced enamel epithelium is the remains of both layers after enamel formation is complete. (BRENDA Tissue and Enzyme Source Ontology, BTO_0001723)

Set type: tissue
Association: protein-tissue associations from automated text-mining of biomedical literature
Measurement: association by text-mining

Genes (225):
AMELX, AMELY, AMBN, MSX1, MSX2, BMP4, PITX2, SHH, FGF10, ENAM, FGF4, PAX9, TUFT1, LEF1, KRT14, PTCH2, DSPP, NOTCH2, DACT2, FGF3, NOG, BARX1, NOTCH2NLA, SP6, TNC,
FBLN7, AMTN, NOTCH1, LHX6, ODAM, DACT1, ZNF84, FGF1, SEMA3A, JAG1, BMP2, SOSTDC1, LGR5, EVX2, PRTG, SPPL2A, NTF4, AXIN2, RPL21, RUNX2, SOX2, PLXNB3, DACT3, CDH1, CLSTN1,
WNT10B, FGF11, KLK4, CD44, WLS, WNT5A, EVX1, MNX1, ALPG, ALPL, ALPP, FGF12, ITM2A, RGMB, WNT6, DPYSL4, DLX1, KDM2B, TMSB4X, STPG1, NGFR, SACK1H, SDC1, NOTCH4, PLXNC1,
SEMA3F, RBP2, CHD3, PLXNB2, GLI1, FGFR2, TGFB1, CRABP2, FGF14, ITGA6, PCNA, FN1, FST, SHOX2, GDNF, CELSR1, MET, NRP2, NOTCH3, ZNF22, SMAD4, CYP26A1, FZD3, ROCK1P1, OSR2,
BMPER, SPRY4, DLX4, ACP3, NGF, MTNR1A, VCAN, PITX1, TRAF4, NELL1, FGFR1, DNAJB6, FGF9, SEMA3B, NRP1, LHX8, NRTN, ROCK1, DLX5, FAM20C, MMP25, JAG2, FGF20, NTF3, VPS11,
LAMA5, TJP3, MIR214, FGF17, RUNX3, DLX6, NUCLEOLIN, PTPRF, CTNNB1, APLP1, PLXNA1, DLL1, TAB1, PLXNB1, SFRP5, ADAM28, SIX5, PTCH1, DNAJA1, CRABP1, TGM2, TFDP3, SPRY2, BMP7, KIF3A,
RING1, DLX3, NFIC, CLU, PLAU, TRAF1, WNT1, SDC3, SIX4, CYP26B1, BMPR1B, ATG12, GJA1, GADD45G, CALB1, PRC1, DICER1, GFRA1, WNT3, SCN10A, TMSB10, FOXJ1, BGLAP, RUNX1, BCL11B,
DKK1, FHL2, POSTN, FGF8, FBLN1, DNAH8, FGFR3, CDH2, TBX2, BSG, NEO1, CMKLR1, BCHE, TRAF3, NDUFA5, AQP5, PPA1, PDPN, BCAN, NCAN, KRT15, IFNGR1, CSF3R, DCC, ATG7,
SMAD6, PDLIM7, PHEX, CRYAA, SIX2, EIF3A, ATG5, TJP2, CALB2, RDX, SIX1, TRAF6, SDC4, LAMB2, STAT2, GJA5, CYP26C1, MSN, RBP1, CCN2, CAST, EPHA4, SDF4, AQP2, SPARC
